Organism: Homo sapiens
Source: Harmonizome dataset NURSA Protein-Protein Interactions
Set type: interacting protein
Association: protein-protein associations by co-occurrence of proteins in complexes recovered using IP-MS
Measurement: protein complex by immuno-precipitation followed by mass spectrometry

Genes (7):
PPFIBP1, ACACA, WNK1, CAPNS1, CUL5, PLOD2, MARS1

Gene list: AIMP2
aminoacyl tRNA synthetase complex-interacting multifunctional protein 2. The JTV1 gene is located on chromosome 7p22 flanked by two genes, HRI and PMS2. JTV1 and HRI overlap slightly and are arranged in a tail-to-tail fashion. JTV1 and PMS2 are separated by approximately 200 base pairs and are arranged head-to-head. JTV1 is transcribed in the opposite direction compared to HRI and PMS2. The function of the JTV1 gene product is unknown. [provided by RefSeq, Jul 2008] (NCBI Entrez Gene Database, 7965)
Link: http://www.ncbi.nlm.nih.gov/gene/7965
